GO term: omega-amidase activity
Species: Danio rerio
Database: Gene Ontology annotations
Description: Catalysis of the reaction: a monoamide of a dicarboxylic acid + H2O = a dicarboxylate + NH4+. Substrates include 2-oxosuccinamate and 2-oxoglutaramate, which get converted to oxaloacetate and 2-oxoglutarate, respectively.
Identifier: GO:0050152
Synonyms: w-amidase activity
Parent terms: is a hydrolase activity, acting on carbon-nitrogen (but not peptide) bonds, in linear amides
Child terms with annotated genes: 2-oxoglutaramate amidase activity (1)
Aspect: molecular function
Evidence codes: IBA biological aspect of ancestor; IEA electronic annotation; ISS sequence or structural similarity

Genes annotated directly (1):
- nit2 (nitrilase family, member 2): enables, IEA; ISS; IBA
